TEF (TEF transcription factor, PAR bZIP family member)
Homo sapiens, ChEA3 tissue library, prostate

Content: genes co-expressed with the factor in samples of this tissue

Co-expressed genes (300):
SPRYD3, RAD51L3-RFFL, TBC1D13, RPL7AP14, TPMTP1, CD300LF, RHOQP2, WBP1L, RSL24D1P1, RPL3P7, CBX7, SH3BGR, PIP5K1C, RPL21P12, POLDIP3, ZNF736P8Y, AC097533.1, SLC25A52, CH507-42P11.1, AQP4, RP11-1094M14.7, MTND6P2, RETN, C10orf62, RP11-385M4.3,
KRT18P64, GGT7, FTH1P21, RP11-20I23.3, FZD1, SPDYE22P, MVB12B, TUBBP2, ZER1, RPL37P2, EIF1AXP2, AC115617.2, PAICSP4, U91328.2, IL6STP1, ITGB1BP2, ABC13-47656900H15.1, CTD-2192J16.24, HS6ST1, NDN, RP11-403B2.3, RUSF1, PNRC2P1, KRT18P62, RP11-302B13.5,
RP11-1217F2.9, CCDC134, ZNF740, SELENOM, THRA, RP1-102E24.1, OSR2, DUXA, AC037459.4, ZNF853, ORMDL3, TOM1, GUCD1, SERBP1P1, ROR2, FBXO31, FTLP3, RNF185, SLC22A17, CNNM3, NPM1P14, SYNGR1, RP11-1099M24.7, NEK8, CIRBP,
SCARF2, RPL3, MTND4LP30, PHF2, RP5-875O13.7, AL590762.11, LGALS2, SPATC1L, DGCR2, NPAS4, ANKK1, EIF3L, NDUFS7, FCGR2A, RP11-570P14.1, TASL, FCER2, HINT3, TBCC, AC010522.1, FOXO4, MYLIP, TUBG2, SLC51B, NOP53,
DHRS12, CEBPA, AL021546.6, GPC3, CRYL1, FXYD1, ADGRA2, IGHEP2, GOLGA6L1, ZBTB42, CELP, MGAT3, KRT89P, PLD3, LYNX1, HBZ, FCGBP, RPL18, LIMS2, FSD2, NXPH3, CTSH, TMEM164, KCTD2, RHBDL3,
PGAP3, SERTAD3, AP1B1, ANXA6, RXRA, ZNF423, FAM53B, C14orf132, GNA11, PSKH1, SUN2, PNMA8B, CTC-441N14.4, AC009065.1, NR2F2, ELL2P1, IL4I1, SF3A1, SIDT2, NOTCH3, USP20, RP11-524L6.2, NAPA, TCF21, SURF1,
LILRB2, ERLN, LTBP4, ENO1P4, TAB1, RERG, ATP6AP1, RXRB, RP11-231C18.3, PRSS55, CST3, SLC24A3, NLGN3, HLA-DOB, CYP4F22, CCDC22, RIPK3, TBC1D27P, JPH4, GHDC, LRP3, MED28P7, EFS, ZCCHC3, RP11-514O12.4,
AC006449.1, AC006449.2, VPS25, GID8, TOB2, INPP5J, SSR4P1, C11orf21, INTS15, EEF2, PCP4, EPHB3, ASCC2, ADCY5, INPP5A, EBF4, SALL3, DEXI, SLC66A2, PIP4K2B, ACTA2, USF2, CDK9, EMILIN1, TOM1L2,
RP11-249L21.4, TAGLN, GNG7, TBKBP1, TEAD3, CDIPT, INTS5, NDRG2, RTL5, TSPAN9, PWWP2B, DEPTOR, PTPRU, GSN, RASL12, RPL10, CNN1, ACTG2, TPM2, KLHL26, VIPR2, KANK2, RP11-692N5.2, CBX6, ADAMTSL2,
RAB40C, NPDC1, SLC7A8, MAGEE2, RPL21, ZBTB47, NUCB1, A4GALT, WBP2, AP1M2, TNFSF13, FIBIN, PLD2, PNCK, PLXNB2, CYP2D7, CLDN9, RP3-323B6.1, SLC41A3, AC007969.5, ABHD13, CYB5R3, FBLN1, EEF1A1P14, NPTXR,
CACFD1, SERINC4, BTBD2, KLF15, TRO, PGLYRP2, AC255361.1, ARHGEF37, ARHGAP1, SOD3, DYRK1B, PTPA, FKBP1C, NACAD, ITGB7, RHOB, COL26A1, SUMF2, HES7, EIF3F, RPL27A, RETREG3, HDAC5, MRGPRF, NATD1,
MFAP4, ADGRG1, AL513122.2, TPSB2, RASD2, RP11-638I8.1, RP11-235E17.2, RP11-157G21.2, AC009487.6, SLC7A5P2, JPH2, RTL8C, CD9, MKNK2, C1R, SARAF, FBXL22, CYB561, DNAL4, SAT2, STIM1, MED29, CPA1, TSC22D3, HOXB13
